GO term: CKM complex
Species: Rattus norvegicus
Database: Gene Ontology annotations
Description: Cyclin-dependent kinase complex which reversibly associates with the Mediator complex. In Saccharomyces cerevisiae it consists of SSN2, SSN3, SSN8 and SRB8.
Identifier: GO:1990508
Synonyms: CDK8 kinase module; SRB8-SRB11 complex; SRB8/9/10/11 complex
Parent terms: is a nuclear cyclin-dependent protein kinase holoenzyme complex
Aspect: cellular component
Evidence codes: IBA biological aspect of ancestor; IEA electronic annotation; ISO sequence orthology

Genes annotated directly (5):
- Ccnc (cyclin C): part of, ISO
- Med13 (mediator complex subunit 13): part of, ISO
- Med12 (mediator complex subunit 12): part of, IEA; ISO
- Cdk8 (cyclin-dependent kinase 8): part of, ISO
- Cdk19 (cyclin-dependent kinase 19): part of, IBA
